# ZNF618 (zinc finger protein 618)

Organism: Homo sapiens
Source: ChEA3 tissue library, circulatory
Content: genes co-expressed with the factor in samples of this tissue

Co-expressed genes (300):
RAPGEF1, SOX7, NRROS, MEX3A, SEC14L1, WASF2, GIT1, ARHGEF15, PRKD2, ARHGAP17, BCL6B, LATS2, REPIN1, IGF2BP1, ELF4, PBX2, FGD5, ESAM, PLAGL2, LUZP1, GLYR1, SH2B3, ERG, BEND7, PTPN23,
SMARCA4, AC255361.1, MAML3, HOXA9, LARP1, CCDC88C, RHOJ, MAPRE2, HHEX, UBQLN4, CDH5, KHSRP, ZCCHC18, CCNJL, FBXL7, DCAF12L1, ANKHD1-EIF4EBP3, ATXN2L, IP6K1, UBE2J1, ACIN1, WWC3, DOCK6, CRAMP1, SAP130,
L3MBTL3, TM4SF18, FBLIM1, GATA2, FKBP1A, ARAP3, HNRNPUL1, KIAA1671, TSPAN14, GNAI2, PTBP1, CASC3, SHROOM2, TRIM5, DAB2IP, FAM171A1, PLCG1, SELENON, ZMYND8, PDGFB, ERF, TRIM25, DENND4B, ROBO4, ARHGAP23,
EHD4, KDM2A, TIE1, BRD3, PROSER1, CMIP, MAP3K11, MERTK, NOL4L, CTBP2, PRRC2B, TRAF7, DCAF7, TP53, DMTN, GRIK4, TGFBRAP1, PRRC2A, COL18A1, MYD88, HOXA4, IPO9, NHSL2, HMGA1, HOXD4,
CDC42BPB, MBD6, RAB15, RGS12, SLC5A4, MAP2, CIC, UBAP2L, PEAR1, FLI1, NOTCH1, ZBTB39, ZCCHC3, BAG6, ZC3H4, MON1B, BAZ2A, PECAM1, MTMR10, RNF44, HECTD3, ZNF609, GABRR2, SWAP70, SOX4,
RIPOR1, RFLNB, GMPR, HOXA7, EIF4G2, PRICKLE1, SMARCD1, TMEM39B, HCFC1, WWTR1, UBN1, SULT1C4, HOXA11, CCM2L, ATXN1L, CPNE2, TGFB1, TAMALIN, PITPNA, SOX18, SLC45A3, INPP1, NMT2, HDAC7, ISL1,
JAG2, FAM43A, HIP1, UBE2Q1, UBE2R2, EPHB2, MANSC1, MSN, CYB561, SLC67A1-AS, HSPG2, VANGL1, RASIP1, ARHGAP31, ALDH1A2, PXN, JADE3, TSPAN18, MARCKSL1, PPM1F, IGF2BP2, BRPF3, EGFL7, MYRIP, CARM1,
NUP62, ASAP1, ECE1, TSC2, GIPC3, TXNRD2, ZBTB49, PATZ1, TIPE1, PSORS1C1, LYL1, CSRNP2, PLXNA2, ADGRG1, SCRN1, F2R, TAOK2, FBXL19, ADAMTS7P1, CPPED1, TRIM47, TAL1, MTA1, LRRC8C, ADAM15,
ZSWIM4, MTSS2, TLE3, STK24P1, PHACTR4, ELK3, FAM222B, ZCCHC14, ZBTB40, DACH1, PRMT2IP, OSBP2, NOS3, REC8, MAML1, EPHA2, NRARP, ILF3, RBMS2, MOV10, FBRS, CCNJ, RP11-864I4.1, CTTNBP2NL, CRACDL,
ZBED3, ZNF496, CNRIP1, S1PR1, ZNF710, SETD1A, SHE, MYO6, NBEAL2, GRAP, SH2D3C, HOXA10, STRN4, VPS37B, CSNK2A2, SHROOM4, HOXD8, GLI3, FMNL3, CNOT3, RELA, B4GALT5, ATXN7L3, TVP23C-CDRT4, ACTN4,
PODXL, CTNND1, ATN1, VWF, CTCF, KIAA1549, AC009336.19, SMAD1, RANBP10, NYNRIN, LAP3, GRAPL, PRR12, CS, HOXA2, CHD4, PARVB, LAMB1, CCDC97, ODAD2, SLC29A1, SOX13, MED12, DCHS1, TCF3,
POM121, RRP1B, ABCA3, ADAR, IFI16, CLCN6, BMP6, INKA1, SNCA, CLEC1A, SIPA1, LGALS9, ZMYM3, RGL2, MAP3K3, RP11-384K6.6, MARK2, SHISA5, FRMD4B, MLXIP, PLPBP, AP3D1, CLEC9A, TTYH3, ADCY4
